GO term: lipid carrier activity
Species: Macaca mulatta
Database: Gene Ontology annotations
Description: Directly binding to a specific lipid and delivering it either to an acceptor molecule or to a specific location.
Identifier: GO:0005319
Parent terms: is a molecular carrier activity
Child terms with annotated genes: lipid transfer activity (74); intramembrane lipid carrier activity (52); lipid chaperone activity (1)
Aspect: molecular function
Evidence codes: IBA biological aspect of ancestor; IEA electronic annotation

Genes annotated directly (2):
- ABCA12 (ATP binding cassette subfamily A member 12): enables, IBA; IEA
- APOM (apolipoprotein M): enables, IBA; IEA

Genes annotated directly: enables, IEA (11):
APOA1, APOA2, APOB, APOE, ATP8B1, MFSD2A, MTTP, NPC1, NPC1L1, NPC2, PITPNM2

Genes annotated directly: enables, IBA (8):
ABCA13, ABCA2, ABCA3, ABCA5, ABCA6, ABCA8, ABCA9, GM2A

Further genes annotated to more specific terms (106):
- ABCA1 (ATP binding cassette subfamily A member 1)
- ABCA4 (ATP binding cassette subfamily A member 4)
- ABCA7 (ATP binding cassette subfamily A member 7)
- ABCB1 (ATP binding cassette subfamily B member 1)
- ABCB4 (ATP binding cassette subfamily B member 4)
- ABCG1 (ATP binding cassette subfamily G member 1)
- ABCG5 (ATP binding cassette subfamily G member 5)
- ABCG8 (ATP binding cassette subfamily G member 8)
- ANO3 (anoctamin 3)
- ANO4 (anoctamin 4)
- ANO6 (anoctamin 6)
- ANO7 (anoctamin 7)
- APOA4 (apolipoprotein A4)
- APOA5 (apolipoprotein A5)
- ARV1 (ARV1 homolog, fatty acid homeostasis modulator)
- ATG2A (autophagy related 2A)
- ATG2B (autophagy related 2B)
- ATG9A (autophagy related 9A)
- ATG9B (autophagy related 9B)
- ATP10A (ATPase phospholipid transporting 10A (putative))
- ATP10B (ATPase phospholipid transporting 10B (putative))
- ATP10D (ATPase phospholipid transporting 10D (putative))
- ATP11A (ATPase phospholipid transporting 11A)
- ATP11B (ATPase phospholipid transporting 11B (putative))
- ATP11C (ATPase phospholipid transporting 11C)
- ATP8A1 (ATPase phospholipid transporting 8A1)
- ATP8A2 (ATPase phospholipid transporting 8A2)
- ATP8B2 (ATPase phospholipid transporting 8B2)
- ATP8B3 (ATPase phospholipid transporting 8B3)
- ATP8B4 (ATPase phospholipid transporting 8B4 (putative))
- ATP9A (ATPase phospholipid transporting 9A (putative))
- ATP9B (ATPase phospholipid transporting 9B (putative))
- BLTP3A (bridge-like lipid transfer protein family member 3A)
- BLTP3B (bridge-like lipid transfer protein family member 3B)
- C2CD2L (C2CD2 like)
- CDC50A (cell division cycle 50 P4-ATPase accessory subunit A)
- CDC50B (cell division cycle 50 P4-ATPase accessory subunit B)
- CERT1 (ceramide transporter 1)
- CETP (cholesteryl ester transfer protein)
- CIDEA (cell death inducing DFFA like effector a)
- CIDEB (cell death inducing DFFA like effector b)
- CIDEC (cell death inducing DFFA like effector c)
- CLPTM1L (CLPTM1 like)
- CPTP (ceramide-1-phosphate transfer protein)
- ESYT1 (extended synaptotagmin 1)
- GLTP (glycolipid transfer protein)
- GRAMD1A (GRAM domain containing 1A)
- GRAMD1B (GRAM domain containing 1B)
- GRAMD1C (GRAM domain containing 1C)
- LOC100425888
- LOC715778
- OSBP (oxysterol binding protein)
- OSBPL10 (oxysterol binding protein like 10)
- OSBPL11 (oxysterol binding protein like 11)
- OSBPL1A (oxysterol binding protein like 1A)
- OSBPL2 (oxysterol binding protein like 2)
- OSBPL3 (oxysterol binding protein like 3)
- OSBPL5 (oxysterol binding protein like 5)
- OSBPL6 (oxysterol binding protein like 6)
- OSBPL7 (oxysterol binding protein like 7)
- OSBPL8 (oxysterol binding protein like 8)
- OSBPL9 (oxysterol binding protein like 9)
- PCTP (phosphatidylcholine transfer protein)
- PDZD8 (PDZ domain containing 8)
- PHETA2 (PH domain containing endocytic trafficking adaptor 2)
- PITPNA (phosphatidylinositol transfer protein alpha)
- PITPNB (phosphatidylinositol transfer protein beta)
- PITPNC1 (phosphatidylinositol transfer protein cytoplasmic 1)
- PITPNM1 (phosphatidylinositol transfer protein membrane associated 1)
- PITPNM3 (PITPNM family member 3)
- PLEKHA3 (pleckstrin homology domain containing A3)
- PLEKHA8 (pleckstrin homology domain containing A8)
- PLEKHJ1 (pleckstrin homology domain containing J1)
- PLSCR1 (phospholipid scramblase 1)
- PLSCR2 (phospholipid scramblase 2)
- PLSCR3 (phospholipid scramblase 3)
- PLSCR4 (phospholipid scramblase 4)
- PLSCR5 (phospholipid scramblase family member 5)
- PLTP (phospholipid transfer protein)
- PRELID1 (PRELI domain containing 1)
- PRELID2 (PRELI domain containing 2)
- PRELID3A (PRELI domain containing 3A)
- PRELID3B (PRELI domain containing 3B)
- PTCH1 (patched 1)
- RFT1 (RFT1 glycolipid translocator homolog)
- SERINC3 (serine incorporator 3)
- SERINC5 (serine incorporator 5)
- STAR (steroidogenic acute regulatory protein)
- STARD3 (StAR related lipid transfer domain containing 3)
- STARD3NL (STARD3 N-terminal like)
- STARD4 (StAR related lipid transfer domain containing 4)
- STARD5 (StAR related lipid transfer domain containing 5)
- STARD7 (StAR related lipid transfer domain containing 7)
- TIPE3 (TNF alpha induced protein 8 like 3)
- TMEM41B (transmembrane protein 41B)
- TMEM63B (transmembrane protein 63B)
- TRIAP1 (TP53 regulated inhibitor of apoptosis 1)
- TSPO (translocator protein)
- TTPA (alpha tocopherol transfer protein)
- VAT1 (vesicle amine transport 1)
- VDAC2 (voltage dependent anion channel 2)
- VMP1 (vacuole membrane protein 1)
- VPS13A (vacuolar protein sorting 13 homolog A)
- VPS13C (vacuolar protein sorting 13 homolog C)
- VPS13D (vacuolar protein sorting 13 homolog D)
- XKR8 (XK related 8)
